Organism: Mus musculus
Source: Gene Ontology annotations
Aspect: molecular function
Evidence codes: IBA biological aspect of ancestor; IDA direct assay; IEA electronic annotation; ISO sequence orthology; ISS sequence or structural similarity

Genes annotated directly (13):
- Dhx9 (DExH-box helicase 9): enables, ISS; ISO
- Etf1 (eukaryotic translation termination factor 1): enables, IBA; IEA; ISO
- Fmr1 (fragile X messenger ribonucleoprotein 1): enables, ISS; ISO
- L1td1 (LINE-1 type transposase domain containing 1): enables, IDA PMID:41298451
- Larp6 (La ribonucleoprotein 6, translational regulator): enables, ISS; IEA; ISO
- Lin28a (lin-28 homolog A): enables, IDA PMID:26045559
- Nova1 (NOVA alternative splicing regulator 1): enables, IDA PMID:17065982; IDA PMID:9154818; IEA; ISO
- Nova2 (NOVA alternative splicing regulator 2): enables, IEA; ISO
- Rbm24 (RNA binding motif protein 24): enables, ISS; IEA; ISO
- Shfl (shiftless antiviral inhibitor of ribosomal frameshifting): enables, ISS; IBA; IEA; ISO
- Srsf3 (serine and arginine-rich splicing factor 3): enables, ISO; IEA
- Ssb (small RNA binding exonuclease protection factor La): enables, IEA; ISO
- Tyms (thymidylate synthase): enables, IEA; ISO

Genes annotated directly: enables, ISO (4):
- Srsf4 (serine and arginine-rich splicing factor 4)
- Dhfr (dihydrofolate reductase)
- Mvk (mevalonate kinase)
- Hnrnpa1 (heterogeneous nuclear ribonucleoprotein A1)

Further genes annotated to more specific terms (3):
Mir135a-1 Mir9-1 Mirlet7g

GO term: sequence-specific mRNA binding
Binding to messenger RNA (mRNA) of a specific nucleotide composition or a specific sequence motif.
Identifier: GO:1990825
Parent terms: is a mRNA binding
Child terms with annotated genes: mRNA base-pairing post-transcriptional repressor activity (3)
